FOXH1 (Homo sapiens): relations recorded in curated interaction databases

FOXH1 interacts with A2ML1 (IntAct/BioGRID) [PMID 25609649]; ACTMAP (IntAct/BioGRID) [PMID 32296183]; ADAR (IntAct/BioGRID) [PMID 25609649]; AOC1 (IntAct/BioGRID) [PMID 32296183]; AR (IntAct) [PMID 16120611]; ARID3A (IntAct/BioGRID) [PMID 25609649]; ARID3B (IntAct/BioGRID) [PMID 25609649]; ARID5A (IntAct/BioGRID) [PMID 32296183]; ATP23 (IntAct/BioGRID) [PMID 32296183]; ATXN1L (IntAct/BioGRID) [PMID 32296183]; BATF2 (IntAct/BioGRID) [PMID 32296183]; BTAF1 (IntAct/BioGRID) [PMID 25609649]; C10orf55 (IntAct/BioGRID) [PMID 32296183]; CCAR2 (IntAct/BioGRID) [PMID 25609649]; CEACAM6 (IntAct/BioGRID) [PMID 32296183]; CFAP68 (IntAct/BioGRID) [PMID 32296183]; COX7A2 (IntAct/BioGRID) [PMID 25609649]; CREBBP (BioGRID) [PMID 33323411]; CRX (IntAct/BioGRID) [PMID 32296183]; CRYBA1 (IntAct/BioGRID) [PMID 32296183]; CXCL9 (IntAct) [PMID 33179750]; CYSRT1 (IntAct/BioGRID) [PMID 32296183]; DARS2 (IntAct/BioGRID) [PMID 25609649]; DAZAP2 (IntAct/BioGRID) [PMID 32296183]; DDX39A (IntAct/BioGRID) [PMID 25609649].
FOXH1 interacts with DRAP1 (BioGRID/HPRD) [PMID 12471260]; ELAC2 (BioGRID) [PMID 16636667]; FAM168B (IntAct/BioGRID) [PMID 32296183]; FAM83A (IntAct/BioGRID) [PMID 32296183]; FOXD2 (IntAct/BioGRID) [PMID 32296183]; FOXG1 (BioGRID/HPRD) [PMID 10938097, 20211142]; GRB2 (IntAct) [PMID 17474147]; GSDMA (IntAct/BioGRID) [PMID 25609649]; HDHD3 (IntAct/BioGRID) [PMID 32296183]; HEATR1 (IntAct/BioGRID) [PMID 25609649]; HEY1 (IntAct/BioGRID) [PMID 32296183]; HK2 (IntAct/BioGRID) [PMID 25609649]; HLX (IntAct/BioGRID) [PMID 32296183]; HOXA1 (IntAct/BioGRID) [PMID 32296183]; HSF4 (IntAct/BioGRID) [PMID 32296183]; IARS1 (IntAct/BioGRID) [PMID 25609649]; IFNA10 (IntAct) [PMID 33179750]; IFNA4 (IntAct) [PMID 33179750]; IFNA8 (IntAct) [PMID 33179750]; IFNB1 (IntAct) [PMID 33179750]; IFNK (IntAct) [PMID 33179750]; IL1A (IntAct) [PMID 33179750]; IL2 (IntAct) [PMID 33179750]; IL25 (IntAct) [PMID 33179750]; KLHL26 (IntAct/BioGRID) [PMID 32296183].
FOXH1 interacts with KRTAP11-1 (IntAct/BioGRID) [PMID 32296183]; KRTAP13-3 (IntAct/BioGRID) [PMID 32296183]; KRTAP19-2 (IntAct/BioGRID) [PMID 32296183]; KRTAP19-6 (IntAct/BioGRID) [PMID 32296183]; KRTAP19-7 (IntAct/BioGRID) [PMID 32296183]; KRTAP3-1 (IntAct/BioGRID) [PMID 32296183]; KRTAP3-3 (IntAct/BioGRID) [PMID 32296183]; KRTAP7-1 (IntAct/BioGRID) [PMID 32296183]; LARS1 (IntAct/BioGRID) [PMID 25609649]; LASP1 (IntAct/BioGRID) [PMID 32296183]; MAGED1 (IntAct/BioGRID) [PMID 32296183]; MGAT5B (BioGRID) [PMID 32296183]; MSX2 (IntAct/BioGRID) [PMID 32296183]; MYEF2 (IntAct/BioGRID) [PMID 25609649]; NCK1 (IntAct) [PMID 17474147]; NISCH (IntAct/BioGRID) [PMID 25609649]; NKX2-5 (HPRD) [PMID 15363409]; NOTO (IntAct/BioGRID) [PMID 32296183]; OXER1 (IntAct/BioGRID) [PMID 32296183]; PA2G4 (IntAct/BioGRID) [PMID 25609649]; PDS5A (IntAct/BioGRID) [PMID 25609649]; PIK3R1 (IntAct) [PMID 17474147]; PLA2G10 (IntAct/BioGRID) [PMID 32296183]; PNMA5 (IntAct/BioGRID) [PMID 32296183]; PPP1R37 (IntAct/BioGRID) [PMID 32296183].
FOXH1 interacts with PRR20A (BioGRID) [PMID 32296183]; PRR20B (BioGRID) [PMID 32296183]; PRR20C (BioGRID) [PMID 32296183]; PRR20D (IntAct/BioGRID) [PMID 32296183]; PRR20E (BioGRID) [PMID 32296183]; PRR22 (BioGRID) [PMID 32296183]; RBM46 (IntAct/BioGRID) [PMID 32296183]; RBPMS2 (IntAct/BioGRID) [PMID 32296183]; RCC1 (IntAct/BioGRID) [PMID 25609649]; RNF144B (BioGRID) [PMID 32296183]; SCRIB (IntAct/BioGRID) [PMID 25609649]; SERGEF (IntAct/BioGRID) [PMID 32296183]; SERPINB3 (IntAct/BioGRID) [PMID 25609649]; SLC25A4 (IntAct) [PMID 16120611]; SMAD2 (BIND/IntAct/BioGRID/HPRD) [PMID 9288972, 9389648, 9702198, 9858566, 10199400, 10938097 and 7 more]; SMAD3 (BIND/IntAct/BioGRID/HPRD) [PMID 9858566, 15084259, 15750622, 21828274, 32296183]; SMAD4 (BioGRID/HPRD) [PMID 9288972, 12374795]; SMC4 (IntAct/BioGRID) [PMID 25609649]; SMPD4 (IntAct/BioGRID) [PMID 25609649]; SOX14 (IntAct/BioGRID) [PMID 32296183]; SOX4 (BioGRID) [PMID 25969425]; SYMPK (IntAct/BioGRID) [PMID 25609649]; TCF12 (IntAct/BioGRID) [PMID 21828274]; TCF3 (IntAct/BioGRID) [PMID 21828274]; TEKT5 (IntAct/BioGRID) [PMID 32296183].
FOXH1 interacts with TFG (IntAct/BioGRID) [PMID 32296183]; TGIF1 (BioGRID) [PMID 10199400]; TLX3 (IntAct/BioGRID) [PMID 32296183]; TRMT2A (IntAct/BioGRID) [PMID 25609649]; TSC1 (IntAct/BioGRID) [PMID 32296183]; UBAP2 (IntAct/BioGRID) [PMID 32296183]; UFSP1 (IntAct/BioGRID) [PMID 32296183]; UQCRC1 (IntAct/BioGRID) [PMID 25609649]; VARS1 (IntAct/BioGRID) [PMID 25609649]; WAPL (IntAct/BioGRID) [PMID 25609649]; YARS1 (IntAct/BioGRID) [PMID 25609649]; ZBTB33 (IntAct/BioGRID) [PMID 25609649]; ZC3H10 (IntAct/BioGRID) [PMID 32296183]; ZIC1 (IntAct/BioGRID) [PMID 32296183]; ZNF34 (BioGRID) [PMID 32296183]; ZNF503 (IntAct/BioGRID) [PMID 32296183].
FOXH1 is in a complex with HDAC1 (CORUM) [PMID 10199400]; SMAD2 (CORUM) [PMID 9389648, 10199400]; SMAD4 (CORUM) [PMID 9389648, 10199400]; TGIF1 (CORUM) [PMID 9389648, 10199400].